Organism: Caenorhabditis elegans
Source: Alliance of Genome Resources disease annotations
Evidence codes: IEA electronic annotation

Associated genes (1):
- jph-1 (Junctophilin-1): implicated via orthology, IEA based on JPH3 (Hsa)

Disease: Huntington's disease-like 2
A neurodegenerative disease characterized by involuntary movements and abnormalities of voluntary movements, psychiatric symptoms, weight loss, and dementia with onset in the fourth decade and death about 20 years after disease onset, and has material basis in autosomal dominant inheritance of heterozygous expansion of a CAG/CTG repeat in the junctophilin-3 gene (JPH3) on chromosome 16q24.
Identifier: DOID:0090104
Synonyms: HDL2; Huntington Disease-Like 2; JPH3-RELATED CONDITION
Parent terms: is a choreatic disease; is a neurodegenerative disease; is a dementia; is a cognitive disorder; is a Nervous System Heredodegenerative Disorders
